microRNA set: ciliary neurotrophic factor-mediated signaling pathway (GO:0070120)
Species: Mus musculus
Database: miEAA, GO Annotations indirect mature

microRNAs (33):
- mmu-miR-717
- mmu-miR-155-5p
- mmu-miR-24-3p
- mmu-miR-1934-5p
- mmu-miR-3097-3p
- mmu-miR-1896
- mmu-miR-362-3p
- mmu-miR-1198-5p
- mmu-miR-301b-3p
- mmu-miR-5099
- mmu-miR-466d-5p
- mmu-miR-1199-5p
- mmu-miR-431-5p
- mmu-miR-27b-3p
- mmu-miR-669e-5p
- mmu-miR-466a-5p
- mmu-miR-466e-5p
- mmu-miR-466p-5p
- mmu-miR-128-3p
- mmu-miR-511-3p
- mmu-miR-425-5p
- mmu-miR-142a-3p
- mmu-miR-27a-3p
- mmu-miR-1187
- mmu-miR-149-5p
- mmu-miR-466i-5p
- mmu-miR-713
- mmu-miR-466k
- mmu-miR-144-3p
- mmu-miR-466l-5p
- mmu-miR-130a-3p
- mmu-miR-673-5p
- mmu-miR-329-3p
